protein tyrosine kinase activity (GO:0004713)
Mus musculus, miEAA, GO Annotations indirect mature

microRNAs (132):
- mmu-let-7b-5p
- mmu-miR-105
- mmu-miR-106a-5p
- mmu-miR-10a-5p
- mmu-miR-10b-5p
- mmu-miR-1192
- mmu-miR-1199-5p
- mmu-miR-122-5p
- mmu-miR-1224-5p
- mmu-miR-124-3p
- mmu-miR-129-1-3p
- mmu-miR-129-2-3p
- mmu-miR-129-5p
- mmu-miR-133a-3p
- mmu-miR-136-5p
- mmu-miR-141-3p
- mmu-miR-142a-5p
- mmu-miR-146a-3p
- mmu-miR-148a-3p
- mmu-miR-149-5p
- mmu-miR-150-5p
- mmu-miR-15a-5p
- mmu-miR-17-5p
- mmu-miR-185-5p
- mmu-miR-1894-5p
- mmu-miR-1896
- mmu-miR-1903
- mmu-miR-190a-5p
- mmu-miR-1930-5p
- mmu-miR-1933-3p
- mmu-miR-1936
- mmu-miR-193b-3p
- mmu-miR-1953
- mmu-miR-1970
- mmu-miR-199b-3p
- mmu-miR-19b-3p
- mmu-miR-1a-3p
- mmu-miR-200a-3p
- mmu-miR-204-5p
- mmu-miR-20b-5p
- mmu-miR-219a-5p
- mmu-miR-22-3p
- mmu-miR-221-3p
- mmu-miR-222-3p
- mmu-miR-223-3p
- mmu-miR-23a-3p
- mmu-miR-24-3p
- mmu-miR-26a-5p
- mmu-miR-290a-5p
- mmu-miR-291a-3p
- mmu-miR-291a-5p
- mmu-miR-291b-5p
- mmu-miR-292a-5p
- mmu-miR-294-3p
- mmu-miR-295-3p
- mmu-miR-296-3p
- mmu-miR-297a-5p
- mmu-miR-298-5p
- mmu-miR-29a-3p
- mmu-miR-29b-1-5p
- mmu-miR-301b-3p
- mmu-miR-302a-3p
- mmu-miR-302b-3p
- mmu-miR-302d-3p
- mmu-miR-3063-3p
- mmu-miR-3064-5p
- mmu-miR-3065-5p
- mmu-miR-3074-2-3p
- mmu-miR-3079-5p
- mmu-miR-3082-5p
- mmu-miR-3085-3p
- mmu-miR-3088-3p
- mmu-miR-3093-5p
- mmu-miR-30a-5p
- mmu-miR-30c-5p
- mmu-miR-30e-5p
- mmu-miR-3110-5p
- mmu-miR-324-3p
- mmu-miR-327
- mmu-miR-335-3p
- mmu-miR-338-3p
- mmu-miR-339-5p
- mmu-miR-340-5p
- mmu-miR-343
- mmu-miR-3473a
- mmu-miR-3473c
- mmu-miR-3473d
- mmu-miR-34b-5p
- mmu-miR-362-5p
- mmu-miR-363-5p
- mmu-miR-375-3p
- mmu-miR-431-5p
- mmu-miR-433-3p
- mmu-miR-466d-5p
- mmu-miR-466i-5p
- mmu-miR-466k
- mmu-miR-466l-5p
- mmu-miR-466n-5p
- mmu-miR-495-3p
- mmu-miR-501-5p
- mmu-miR-505-5p
- mmu-miR-5101
- mmu-miR-5107-5p
- mmu-miR-5125
- mmu-miR-5127
- mmu-miR-539-5p
- mmu-miR-541-5p
- mmu-miR-590-3p
- mmu-miR-592-5p
- mmu-miR-599
- mmu-miR-668-3p
- mmu-miR-669b-5p
- mmu-miR-669c-5p
- mmu-miR-669e-5p
- mmu-miR-669n
- mmu-miR-674-5p
- mmu-miR-677-5p
- mmu-miR-683
- mmu-miR-690
- mmu-miR-694
- mmu-miR-706
- mmu-miR-709
- mmu-miR-743a-3p
- mmu-miR-743b-3p
- mmu-miR-758-3p
- mmu-miR-760-3p
- mmu-miR-7a-5p
- mmu-miR-7b-5p
- mmu-miR-882
- mmu-miR-9-5p
- mmu-miR-92a-3p
- mmu-miR-96-3p
